Organism: Saccharomyces cerevisiae
Source: YeastEnrichr library GO Biological Process 2018
Set type: genes annotated to a Gene Ontology biological process

Genes (15):
- BLM10 (proteasome activator BLM10)
- PRE1 (proteasome core particle subunit beta 4)
- PRE10 (proteasome core particle subunit alpha 7)
- PRE2 (proteasome core particle subunit beta 5)
- PRE3 (proteasome core particle subunit beta 1)
- PRE4 (proteasome core particle subunit beta 7)
- PRE5 (proteasome core particle subunit alpha 6)
- PRE6 (proteasome core particle subunit alpha 4)
- PRE7 (proteasome core particle subunit beta 6)
- PRE8 (proteasome core particle subunit alpha 2)
- PRE9 (proteasome core particle subunit alpha 3)
- PUP1 (proteasome core particle subunit beta 2)
- PUP2 (proteasome core particle subunit alpha 5)
- PUP3 (proteasome core particle subunit beta 3)
- SCL1 (proteasome core particle subunit alpha 1)

Gene set: proteasomal ubiquitin-independent protein catabolic process (GO:0010499)
